Organism: Homo sapiens
Source: miEAA, NPInter precursor

microRNAs (2):
hsa-mir-421 hsa-mir-148a

microRNA set: MYCBP2
